Wormian bones-micrognathia-abnormal dentition-progeroid syndrome
Homo sapiens, Orphanet rare diseases and associated genes

A rare multiple congenital anomalies/dysmorphic syndrome characterized by progeroid appearance (with triangular face, prominent eyes, crooked nose, septum deviation, micrognathia, dental crowding, supernumenary teeth and delayed dentition), microcephaly, skeletal features including Wormian bones and hypoplastic clavicles, generalized lipoathrophy, thin skin, prominent veins and intention tremor. Additional clinical features may include developmental delay, short stature and low bone density.

Identifier: ORPHA:659873
Parent terms: is a Progeroid syndrome; is a Malformation syndrome with odontal and/or periodontal component; is a Multiple congenital anomalies/dysmorphic syndrome without intellectual disability; is a Genetic multiple congenital anomalies/dysmorphic syndrome without intellectual disability; is a Genetic progeroid syndrome

Associated genes (1):
- LEMD2 (LEM domain nuclear envelope protein 2): disease-causing germline mutation(s), PMID:37867468 PMID:30905398
